Set: Euarchontoglires: Superorder of Mammals including rodents and primates
Species: Homo sapiens
Database: Enrichr library HomoloGene
Set type: genes grouped by the oldest clade in which they have homologs
Resource: http://www.ncbi.nlm.nih.gov/homologene

Genes (284):
AIM2, AKAIN1, ANG, ANKRD7, ASB10, BEX1, BIK, BMP8A, BOLA2, BOLA2B, C2CD4A, C4orf50, C5orf47, CCDC121, CCDC71L, CCL13, CD200R1L, CD209, CD300LB, CDCP2, CEACAM4, CEND1, CFAP47, CFHR1, CIMAP1B,
CLCNKA, CLEC4C, CNTNAP3, COL4A5, COX6C, CPXCR1, CR1L, CST5, CXCL3, CXCL6, CYP2C8, CYP4A11, CYS1, DDI2, DEFB113, DEFB116, DEFB130A, DMKN, DPPA4, EBLN1, EID2B, ENAH, EPPIN, ERVFRD-1, FAAP20,
FAHD2B, FAM50B, FAM90A1, FCGR2A, FLJ22184, FOXD1, FPR1, GBP3, GBP7, GP1BA, GPR27, GSTA5, GSTM2, GSTM5, GZMH, H1-0, H1-2, H2BW2, HBG1, HCAR2, HILPDA, HLA-E, HLA-G, HSD3B1, HUS1B,
IDI2, IFI16, IFIT1B, IFITM2, IFITM3, IFNA14, IFNA4, IFT70A, IQCJ, IZUMO1R, KDM5D, KHDC1L, KIR3DL3, KLF2, KLK3, KRT6B, KRTAP1-3, KRTAP1-5, KRTAP10-7, KRTAP10-8, KRTAP12-1, KRTAP12-2, KRTAP2-1, KRTAP4-11, KRTAP4-3,
KRTAP4-8, KRTAP4-9, KRTAP9-1, LEFTY1, LILRA6, LILRB4, LOC100130705, LOC100132146, LOC100133267, LOC100505767, LOC100505841, LOC100996274, LOC101928722, LOC102723899, LOC102724657, LOC102724737, LOC389895, LOC554223, LOC728763, LOC729800, LTK, MAGEA11, MAGEB6, MAGEE1, MAP1LC3B2,
MIA2, MOAP1, MRGPRE, MRGPRX1, MRGPRX3, MRGPRX4, MRPL36, MS4A12, MSMB, MUC3A, MZT2A, NACA, NAT2, NAT8, NLRP4, NPW, NUPR2, NXPE1, OASL, OBP2A, OOSP2, OR10A2, OR10G4, OR10H5, OR13C4,
OR14C36, OR1L4, OR2AK2, OR2C1, OR2H2, OR2Y1, OR51D1, OR5H14, OR5H15, OR5H6, OR5K2, OR5M10, OR5T3, OR6B3, OR6X1, OR8D1, OR8H2, OR8H3, PCDHA1, PCDHA11, PCDHA12, PCDHA7, PCDHA9, PCDHB12, PCDHGA1,
PCDHGB1, PCDHGB3, PIERCE2, PILRB, PNMA3, POU5F2, PPP1R1A, PRAMEF12, PRAMEF20, PRG2, PRLH, RABL2A, RBMXL1, RBMXL2, REG1A, REG1B, REG3A, RLN1, RNASE9, RP11-526A4.1, RTL8B, RTN3, SCGB3A1, SECTM1, SERPINB3,
SIGLEC9, SLC22A25, SLC2A7, SLFN12L, SLFN13, SMIM22, SPINK13, SPINK14, SPRR1A, STAU1, STPG3, SYNPO, SYTL2, TAS2R14, TAS2R31, TCEAL3, TCEAL6, TEDDM1, TEX13B, TEX46, TMEM123, TNFRSF13C, TPSG1, TREML4, TTLL3,
TXNDC8, UGT1A10, UGT1A4, UGT1A5, UGT1A7, UGT1A8, UGT1A9, UGT2A1, UGT2A2, UGT2B10, UGT2B15, UGT2B28, UGT2B7, ULBP1, UQCRHL, USP29, USP51, UTF1, ZIK1, ZKSCAN3, ZNF107, ZNF124, ZNF14, ZNF251, ZNF253,
ZNF266, ZNF267, ZNF334, ZNF426, ZNF43, ZNF433, ZNF442, ZNF443, ZNF471, ZNF519, ZNF559-ZNF177, ZNF560, ZNF563, ZNF568, ZNF595, ZNF627, ZNF655, ZNF665, ZNF669, ZNF676, ZNF700, ZNF705A, ZNF707, ZNF717, ZNF726,
ZNF761, ZNF773, ZNF778, ZNF780A, ZNF799, ZNF816, ZNF845, ZNF878, ZNF93
